# positive regulation of mitotic sister chromatid segregation

Organism: Rattus norvegicus
Source: Gene Ontology annotations
Aspect: biological process
Evidence codes: IEA electronic annotation; ISO sequence orthology; ISS sequence or structural similarity

Any process that starts or increases the frequency, rate or extent of sister chromatid segregation during mitosis.

Genes annotated directly (3):
- Aurkb (aurora kinase B): involved in, ISS; IEA; ISO
- Cdk1 (cyclin-dependent kinase 1): involved in, IEA; ISO
- Kat5 (lysine acetyltransferase 5): involved in, ISS; ISO

Further genes annotated to more specific terms (6):
Prap1 Mad2l1bp Ska1 Mad1l1 Numa1 Ska3

Identifier: GO:0062033
Parent terms: is a regulation of mitotic sister chromatid segregation; is a positive regulation of chromosome segregation; is a positive regulation of chromosome organization
Regulates: positively regulates mitotic sister chromatid segregation
Child terms with annotated genes: negative regulation of mitotic spindle assembly checkpoint signaling (5); positive regulation of mitotic spindle elongation (1)
